GO term: cytotoxic T cell pyroptotic cell death
Species: Macaca mulatta
Database: Gene Ontology annotations
Description: A pyroptotic cell death process that occurs in a cytotoxic T cell.
Identifier: GO:1902483
Parent terms: is a pyroptotic cell death
Aspect: biological process
Evidence codes: IEA electronic annotation

Genes annotated directly (1):
- GZMA (granzyme A): involved in, IEA
